Organism: Homo sapiens
Source: GeneSigDB
Tissue: Colon
Study organism: Human
Platform: Agilent_HumanGenome
Source paper: PMID 20460542, SuppTable21

Genes (298):
CHCHD6, UBA5, SH2B3, SCARA3, AEBP1, SLC25A6, TCEA2, GRB10, RBMS3, PARP1, RAB43, KCNH2, RAC2, FAM131A, SRCIN1, CXCR4, BHLHE22, CCNL1, GPC4, PAK2, ROR1, FBXO25, SOX8, MYLK, SLCO4A1,
PCCB, TIAM2, AADAC, AGT, CAPRIN2, DNMT3A, SLC26A11, ZNF91, SEZ6L2, DPCD, BAMBI, PROS1, SLC29A1, FAM43B, CTSE, GMPS, KCNN4, ECM1, EIF2A, TPM2, TATDN3, RAB40B, SLCO3A1, CSPG4, TTR,
FXR1, GOLGB1, RAB4A, KRT16, NAV1, VIM, SYT13, DUOX2, SENP2, GAL3ST1, ITGA6, CHRD, NEO1, DNAJC13, PIM1, FAHD2A, STEAP3, KCTD15, CYP2B6, CTSB, MAGEF1, CLU, PROM2, PPP1R1B, NPHP1,
AHSG, SPECC1, KCNQ1, COL18A1, PHC3, CCDC50, HDAC10, IL1RAP, ADA, CDKN1C, PLCB4, KLHL24, HHAT, BLVRA, MYADM, PIK3R4, PRKX, RP5-862P8.2, ZXDC, CAPN13, PFKFB3, ARHGEF10, HMGCS2, DEPTOR, REPS2,
SDCCAG8, IGSF10, GSK3B, COL12A1, ASMTL, NCS1, TCTN1, SEMA4C, ZDHHC23, VSIG1, ADCY9, ABCA2, PURB, DBN1, RPL24, GDPD5, ROBO3, DYRK3, MCAM, SPRR3, RAB11FIP2, ZC4H2, CP, CDCA7, CEP170,
PAQR8, POGLUT1, SLC23A2, PHLDB2, DNAH2, PTPRM, MLXIPL, FZD2, FDFT1, EDA, NFATC1, REEP6, PLOD2, RUVBL1, DNAJC19, PALD1, CCDC74B, MFNG, DVL3, CCDC14, VCAN, FOXA2, IGFBP2, SOD3, CDV3,
ADGRL1, EGFL8, IFT122, TESC, APOC1, HPN, RRP12, IGFBP5, COQ8A, GAMT, CNBP, RAB32, DNAJB11, ST6GAL1, FAM89A, FBXO2, ACAP2, SEC62, SIRT5, GALNT6, LIMK2, AGPAT4, PCDHGA8, HIPK2, DZIP3,
VASN, IGF2BP2, UMPS, THRA, CITED4, COL1A2, ZBTB20, NR0B2, AUTS2, NCBP2, GPC1, CA9, CTSC, CCDC191, COL6A3, CPXM1, EVA1A, LCK, NPC1L1, ECI2, TUBB2B, SORBS1, TOMM20, PNKD, IGFBP7,
CLDND1, MMP1, LPP, PHKA2, DCBLD2, MTARC2, MMP10, PLXND1, SSTR1, EDN1, POLR2H, FOLR1, KREMEN1, STK38L, FNDC3B, KBTBD11, DDC, SNTA1, ERICH1, PARL, B4GALT4, INHBB, EIF2S3, RPL12, EDN2,
SERPINB9, AC104650.1, ATP7B, COBL, DPP4, PCSK5, HS6ST2, SLC27A1, PDGFRA, CDH3, MRPS18B, SPRR1A, NUDT16, ASIC1, ANGPTL2, PRAP1, TRIM8, FHL3, LARGE2, SPOCD1, ENAH, MELTF, KLF9, MCCC1, SEC31B,
TAGLN, ASPHD1, GJC2, PANX2, PIGZ, INHBA, PDE2A, LFNG, NCF2, SH2D2A, PALM, KLF2, CEMIP2, PCNX2, G0S2, ZNF573, KCTD12, EIF3L, OPA1, ASCL2, CDKL5, ACAD9, GPRC5B, COL9A3, SENP7,
RASAL1, THBS3, ZNF608, NTSR1, DST, CMTM3, PDE4A, TNFSF12, TOMM70, ADRA2A, NDUFB5, CPNE5, GJA1, MARK1, KIF3C, MAOB, VILL, GALNT10, ZNF148, FGFR3, ITGA7, QTRT2, COL5A2

Signature: Colon_Dessein10_211genes
Supplemental Table 2. Up-regulated genes (fold-change>2) in the metastatic 5M21 and 5F7 primary tumors versus the non-metastatic 5F31 xenografts and their corresponding GenBank accession numbers.
